Relations of Homo sapiens WFDC9 in curated interaction databases, through Pathway Commons

WFDC9 interacts with CTSC (IntAct/BioGRID) [PMID 28514442, 33961781]; MEOX2 (IntAct/BioGRID) [PMID 25416956]; TXNL1 (BioGRID) [PMID 33961781]; ZER1 (IntAct/BioGRID) [PMID 28514442, 33961781]; ZYG11B (IntAct/BioGRID) [PMID 28514442, 33961781].